Organism: Homo sapiens
Source: CellMarker 2.0
Tissue: Tonsil
Condition: normal

Marker genes (9):
- CD19 (CD19 molecule): experiment (PMID 23572135)
- CD14 (CD14 molecule): experiment (PMID 23572135)
- NT5E (5'-nucleotidase ecto): reported as CD73; experiment (PMID 23572135)
- PTPRC (protein tyrosine phosphatase receptor type C): reported as CD45; experiment (PMID 23572135)
- CD44 (CD44 molecule (IN blood group)): experiment (PMID 23572135)
- PECAM1 (platelet and endothelial cell adhesion molecule 1): reported as CD31; experiment (PMID 23572135)
- ENG (endoglin): experiment (PMID 23572135)
- THY1 (Thy-1 cell surface antigen): reported as CD90; experiment (PMID 23572135)
- CD34 (CD34 molecule): experiment (PMID 23572135)

Cell type: Mesenchymal stromal cell, Tonsil
Cell Ontology: CL:0000134
Papers: Isolation of mesenchymal stromal cells (MSCs) from human adenoid tissue. Cellular physiology and biochemistry : international journal of experimental cellular physiology, biochemistry, and pharmacology 2013 (PMID 23572135)
